Organism: Homo sapiens
Source: miEAA, NPInter mature

microRNAs (1):
- hsa-miR-106a-3p

microRNA set: RP11-477I4.3
